Organism: Homo sapiens
Source: Harmonizome dataset dbGAP Gene-Trait Associations
Set type: trait
Association: gene-trait associations curated from genetic association studies
Measurement: genetic association by data aggregation from genome-wide association and other genetic association studies

Genes (38):
- SEMA5A (semaphorin 5A)
- EFNA5 (ephrin A5)
- GABRG1 (gamma-aminobutyric acid type A receptor subunit gamma1)
- VPS41 (VPS41 subunit of HOPS complex)
- ACP6 (acid phosphatase 6, lysophosphatidic)
- RYR3 (ryanodine receptor 3)
- CCDC171 (coiled-coil domain containing 171)
- PCDH9 (protocadherin 9)
- DCBLD1 (discoidin, CUB and LCCL domain containing 1)
- ANO6 (anoctamin 6)
- LRGUK (leucine rich repeats and guanylate kinase domain containing)
- CNTNAP2 (contactin associated protein 2)
- PDE4B (phosphodiesterase 4B)
- PAQR5 (progestin and adipoQ receptor family member 5)
- ABI2 (abl interactor 2)
- GPD2 (glycerol-3-phosphate dehydrogenase 2)
- VEPH1 (ventricular zone expressed PH domain containing 1)
- ST3GAL1 (ST3 beta-galactoside alpha-2,3-sialyltransferase 1)
- GRM8 (glutamate metabotropic receptor 8)
- SGIP1 (SH3GL interacting endocytic adaptor 1)
- USO1 (USO1 vesicle transport factor)
- DNAH9 (dynein axonemal heavy chain 9)
- OPN3 (opsin 3)
- PCSK2 (proprotein convertase subtilisin/kexin type 2)
- SHLD1 (shieldin complex subunit 1)
- AP3B1 (adaptor related protein complex 3 subunit beta 1)
- LIG4 (DNA ligase 4)
- BFSP1 (beaded filament structural protein 1)
- FMN1 (formin 1)
- KCNH5 (potassium voltage-gated channel subfamily H member 5)
- CACNA2D3 (calcium voltage-gated channel auxiliary subunit alpha2delta 3)
- ROBO2 (roundabout guidance receptor 2)
- MCPH1 (microcephalin 1)
- ADGRV1 (adhesion G protein-coupled receptor V1)
- MED6 (mediator complex subunit 6)
- TRPM1 (transient receptor potential cation channel subfamily M member 1)
- ZBTB20 (zinc finger and BTB domain containing 20)
- PLXNA4 (plexin A4)

Set: Carotid Artery Diseases
